Organism: Danio rerio
Source: Alliance of Genome Resources curated wild-type expression
Aspect: zebrafish anatomy

Genes expressed here (4):
- mical3b (microtubule associated monooxygenase, calponin and LIM domain containing 3b): (Pharyngula:Prim-5, RNA in situ) PMID:21035094
- mir219.1: (Larval:Day 5, RNA in situ) PMID:17711588
- pcdh17 (protocadherin 17): (Adult, RNA in situ) PMID:25612302
- pcdh19 (protocadherin 19): (Adult, RNA in situ) PMID:25612302

Structure: octaval nerve motor nucleus
Hindbrain nucleus which consists of cell bodies whose axons exit the hindbrain via cranial nerve VIII and innervate hair cells of the lateral line and inner ear. The neurons of these nuclei are unusual in that they extend both contra- and ipsilateral dendrites.
Identifier: ZFA:0001697
Synonyms: cranial nerve VIII motor nucleus; octaval nerve motor nuclei; OLe
Parent terms: is a hindbrain nucleus; part of medulla oblongata
